GO term: lipid carrier activity
Species: Candidozyma auris
Database: Gene Ontology annotations
Description: Directly binding to a specific lipid and delivering it either to an acceptor molecule or to a specific location.
Identifier: GO:0005319
Parent terms: is a molecular carrier activity
Child terms with annotated genes: lipid transfer activity (2); intramembrane lipid carrier activity (6)
Aspect: molecular function
Evidence codes: IEA electronic annotation

Genes annotated directly (1):
- CJI97_005567: enables, IEA

Further genes annotated to more specific terms (8):
B9J08_004344, B9J08_004766, B9J08_002346, B9J08_002732, B9J08_000435, B9J08_004364, B9J08_000018, CJI97_002785
